Organism: Mus musculus
Source: Mouse Genome Informatics, Mammalian Phenotype annotations of single-gene genotypes
Further genes annotated only to more specific terms: 636

Genes whose perturbation gives this phenotype (16):
- Atm (ataxia telangiectasia mutated): Atm<tm1Awb>/Atm<tm1Awb> PMID:24709420
- Psmb8 (proteasome (prosome, macropain) subunit, beta type 8 (large multifunctional peptidase 7)): Psmb8<tm1Hjf>/Psmb8<tm1Hjf> PMID:16569681
- Psme1 (proteasome (prosome, macropain) activator subunit 1 (PA28 alpha)): Psme1/Psme2<tm1Tchi>/Psme1/Psme2<tm1Tchi> PMID:16569681
- Relt (RELT tumor necrosis factor receptor): Relt<tm1Hlee>/Relt<tm1Hlee> PMID:30138536
- Sirt2 (sirtuin 2): Sirt2<tm1.1Fwa>/Sirt2<tm1.1Fwa> PMID:23468428
- Cd226 (CD226 antigen): Cd226<tm1.1Cln>/Cd226<tm1.1Cln> PMID:24658051
- Stat6 (signal transducer and activator of transcription 6): Stat6<tm1Gru>/Stat6<tm1Gru> PMID:11086031
- Lyst (lysosomal trafficking regulator): Lyst<bg>/Lyst<bg> PMID:7366733
- Tnxb (tenascin XB): Tnxb<tm1Kmat>/Tnxb<tm1Kmat> PMID:11737270
- Adam15 (ADAM metallopeptidase domain 15): Adam15<tm1Bbl>/Adam15<tm1Bbl> PMID:12897135; Adam15<tm2.1Bbl>/Adam15<tm2.1Bbl> PMID:25249606
- Plet1 (placenta expressed transcript 1): Plet1<em1Yhh>/Plet1<em1Yhh> PMID:29070673
- Irf4 (interferon regulatory factor 4): Irf4<tm1Mak>/Irf4<tm1Mak> PMID:8999800
- Ifngr1 (interferon gamma receptor 1): Ifngr1<tm1Agt>/Ifngr1<tm1Agt> PMID:10894167; Ifngr1<tm1Agt>/Ifngr1<tm1Agt> PMID:18354038
- Btn2a2 (butyrophilin, subfamily 2, member A2): Btn2a2<tm1.2Wrth>/Btn2a2<tm1.2Wrth> PMID:26809444
- Psme2 (proteasome (prosome, macropain) activator subunit 2 (PA28 beta)): Psme1/Psme2<tm1Tchi>/Psme1/Psme2<tm1Tchi> PMID:16569681
- Nos2 (nitric oxide synthase 2, inducible): Nos2<tm1Lau>/Nos2<tm1Lau> PMID:15205363

Phenotype: abnormal tumor susceptibility
greater than or less than the average number of tumors, usually a specific type, arising in a given organism when compared to controls
Identifier: MP:0002166
Synonyms: abnormal tumour susceptibility; altered tumor resistance; altered tumor susceptibility; altered tumour resistance; altered tumour susceptibility; tumorigenesis: altered tumor susceptibility/resistance
Parent terms: is a neoplasm
Child terms with annotated genes: preneoplasia (7); abnormal tumor incidence (638); abnormal tumor latency (28)
